Disease: early-onset progressive encephalopathy-spastic ataxia-distal spinal muscular atrophy syndrome
Species: Homo sapiens
Database: GenCC gene-disease validity submissions
Identifier: MONDO:0044651

Genes (1):
- TBCE (tubulin folding cofactor E): supportive (autosomal recessive, Orphanet) PMID:27666369
